Pathway: BIOCARTA_TUBBY_PATHWAY
Species: Homo sapiens
Database: MSigDB C2, Enrichment Map gene sets

Genes (3):
CHRM1, PLCB1, TUB
